Gene list: choroidal sclerosis
Species: Homo sapiens
Database: Harmonizome dataset GWASdb SNP-Phenotype Associations
Description: OMIM mapping confirmed by DO. [SN]. (Human Disease Ontology, DOID_980)
Link: http://jjwanglab.org/gwasdb/gwasdb2/gwasdb2/go_trait/HP:0001150
Set type: phenotype
Association: gene-phenotype associations by manual GWAS curation
Measurement: genetic association by data aggregation from genome-wide association and other genetic association studies

Genes (365):
HLA-DRA IL23R STAT4 TSBP1 LPP ATG16L1 NOTCH4 TNXB BLTP1 OTUD3 ATXN2 ITGAM HLA-DPA1 ERBB3 BAG6 TAP2 MCCD1 CARINH HLA-F-AS1 EHMT2 CLEC16A HLA-DMB C2 NAA25 CD58
NKX2-3 ETS1 CTSH HLA-DQA2 HLA-DQB2 HLA-DRB4 IL13 EVI5 TAGAP ZGPAT CFB TRAF1 TNFRSF1A TNFSF14 AHI1 TNPO3 LACC1 BTNL2 PUS10 TNIP1 HLA-DQA1 TNFAIP3 GSDMB CEP43 MST1
MMEL1 BACH2 GLIS3 ANKRD55 CD86 SIRPG IL2RA HLA-DMA CCR6 CD69 IFIH1 PRKD2 CYP24A1 METTL1 CDSN PSORS1C1 POU5F1 CTLA4 CBLB STAT3 SP140 PTPN2 TNFSF15 TCF19 SLC30A7
KIF1B BANK1 RNF5 BRD2 NCOA5 SPRED2 PPT2 CDKAL1 ZMIZ1 STAT2 LOC100506459 ITLN1 JAZF1 INAVA ATXN2L AGAP2 HORMAD2 SBNO2 DHX16 ICOSLG AGER TIMMDC1 MALT1 CD247 CD6
IGF2 PHRF1 DKKL1 MAPK1 ZNF767P SKAP2 ICOS RNASEL HLA-DPB1 PXK PLEK PVT1 ARHGAP31 CD40 CLECL1 CD226 SPATA2 MPV17L2 MERTK C6orf15 ADAD1 SLC15A2 UBASH3A BATF CIMAP1B
IL7R CTNNA3 MLANA ZFP90 LOC100506047 SLC44A4 IL17REL MACIR FAM107A HLA-F RPS6KB1 KCNMA1 ZBTB46 MANBA SOX5 PRRC2A HSPA1L WHR1 MGAT5 EPS15L1 SKIC2 HCG22 HACE1 PRKRA SPEF2
LOC100294145 NELFE SAE1 AK5 SUMF1 MSH5 MPHOSPH9 MYNN SNHG28 TMEM39A CLSTN2 SYK GRB10 ARHGEF10 GPC5 PVR ZNF433 KIF21B VAV2 TRIM31 KANK1 MUCL3 LINC01551 ASAP1 PDZRN4
CSMD1 LEKR1 NDFIP1 DNAJB11 RAPGEF5 RPL5 RREB1 RELN FCRL3 NRXN1 MOG C1GALT1 ALPK2 TRIM2 EGFL6 CHST12 PLCL2 NLRP11 CARMIL1 SLC24A3 TIAM1 TOGARAM2 TLL1 PCSK5 YWHAG
MET AXDND1 OPCML TG KPNB1 IL12A LOC100506023 NCKAP5 GPR75-ASB3 SAMD12 VTI1A POPDC3 POU2F3 FHIT DDX39B IMMP2L HSDL1 ETV6 CDH18 PCDH7 DYSF DIPK1A ELMO1 ERBB4 PHACTR2
HS6ST3 TRIM10 HDAC9 SDCBP2 NXN TBC1D4 CLDN14 RNF213 PARD3B TNKS SMAD3 EFNA5 APBB1IP MCTP2 CNDP2 GRM7 DGKQ DPPA2 PKIA HEMK1 RBMS3 CCHCR1 MAML3 GATC CYFIP1
NKAIN2 ALDH1A2 EVA1A HSD17B2 CD300A ZNF423 NSD1 CASK COL27A1 SLIT3 NPHS2 DENND1A ERG TGFBR3 LRRC4C PSORS1C2 ANKRD26P3 GRIK1 NRG1 GALNT17 CTNND2 STX8 E2F5 MAGEB10 TNP2
RBFOX1 TRAPPC9 ST6GALNAC3 LOC388210 CACNA2D1 CPVL MUC22 PTCHD1-AS CPE KSR2 ARHGEF12 CADM2 MUC21 SYN3 ZBTB20 CRACD CPNE4 AACS RIN2 BABAM2 ARHGEF3 TRIM26 ASB3 APOM DNAAF4
A2ML1 PLXNA2 CNTN6 ROBO2 OSBP2 NCF4 IL6 EPHA6 SFSWAP LOC158435 RPS6KA1 ARHGAP17 PPP3CA ZFP69 IL7 RAB3B HNRNPLL RRP1B ALK ARMC9 GFI1 AGBL1 KDM4C TSPAN16 IRAK2
GRIK4 GIMAP1-GIMAP5 DSCAML1 NOL10 TENM4 CENPM AGPAT1 CHODL RSPO2 NPAS3 C1QB SUSD3 DOCK2 SORBS2 CADPS2 FBXO32 USP8 HPGDS DNM3 LRRK1 UNC5B PTGER3 CTNNA2 ICAM3 PDZD2
CDH11 TTYH2 IL12RB2 HAPLN1 COL25A1 PAK5 TAFA1 MXD1 HDGFL3 DIAPH1 CYB5B LOC440600 KLRB1 DSCAM STK39
